RRN3 (Homo sapiens): relations recorded in curated interaction databases

RRN3 interacts with ACTA1 (BioGRID) [PMID 15558034]; ACTB (BIND) [PMID 15558034]; CCNE1 (BioGRID) [PMID 15004009]; CDK2 (BioGRID) [PMID 15004009]; EIF3L (BIND/BioGRID/HPRD) [PMID 12393749]; ELAVL1 (BioGRID) [PMID 19322201]; IL17RD (BioGRID) [PMID 33961781]; LPAR6 (HPRD) [PMID 11250903]; MYO1C (BIND/BioGRID/HPRD) [PMID 15558034]; NPTN (BioGRID) [PMID 33961781]; PA2G4 (BioGRID) [PMID 30793766]; POLR1A (BIND/IntAct/BioGRID) [PMID 11250903, 12393749, 19214185, 26496610, 33961781]; POLR1B (BIND/BioGRID/HPRD) [PMID 11250903, 15558034, 33961781]; POLR1C (IntAct/BioGRID) [PMID 28514442, 33961781]; POLR1D (BioGRID) [PMID 33961781]; POLR1E (IntAct/BioGRID) [PMID 19214185, 33961781]; POLR1F (IntAct/BioGRID) [PMID 26186194, 28514442, 33961781]; POLR1G (BioGRID) [PMID 33961781]; POLR1H (BioGRID) [PMID 33961781]; POLR2F (BioGRID) [PMID 33961781]; POLR2L (BioGRID) [PMID 33961781]; POTEI (BioGRID) [PMID 33961781]; PPP2R2A (BioGRID) [PMID 15004009]; RBM15 (BioGRID) [PMID 22939629]; RNF4 (BioGRID) [PMID 29180619].
RRN3 interacts with SET (IntAct) [PMID 17318177]; SLFN11 (BioGRID) [PMID 33536335]; STAU1 (BioGRID) [PMID 36232890]; TAF1A (BioGRID) [PMID 11250903]; TAF1B (BIND/BioGRID/HPRD) [PMID 11250903, 12393749, 17318177]; TAF1C (BIND/BioGRID/HPRD) [PMID 11250903, 12393749, 17318177]; TAF1D (IntAct/BioGRID) [PMID 19615732]; TBP (BioGRID/HPRD) [PMID 11250903, 17318177]; TMEM108 (IntAct/BioGRID) [PMID 28514442, 33961781]; TRIM67 (BioGRID) [PMID 36215168]; UBTF (BioGRID/HPRD) [PMID 11250903, 17318177]; UNK (BioGRID) [PMID 25737280].
RRN3 is in a complex with NMI (CORUM) [PMID 15558034]; POLR1B (CORUM) [PMID 15558034].